Organism: Homo sapiens
Source: Probes & Drugs

Targets (4):
- ALDH1A1 (aldehyde dehydrogenase 1 family member A1): biochemical pActivity 4.6
- AMPC: biochemical pActivity 4.25
- HPGD (15-hydroxyprostaglandin dehydrogenase): biochemical pActivity 4.5
- KDM4E (lysine demethylase 4E): biochemical pActivity 4.5

Compound: PD233020
